Disease: Cytomegalovirus Infections
Species: Homo sapiens
Database: DisGeNET, all sources
UMLS: C0010823
Class: Disease or Syndrome

Score 0.3 or more (2):
STAT1 VCP

Score 0.1 to 0.3 (9):
CTNNA3 GEM IFNG IL10 KIR3DL1 KLRC2 SCT TLR2 TNF

Score below 0.1, mostly text-mined (451):
IL6, B3GAT1, KLRD1, TRBV20OR9-2, TLR9, MBL2, PML, CD34, HLA-C, ICAM1, IL1B, AIM2, IFNL3, CCR5, MTOR, TGFB1, TLR4, CD28, EGFR, GJB2, HLA-B, IL2, CXCL10, IRF3, CCL2,
ISG15, LILRB1, ACTB, B2M, CD19, FUS, GPT, HLA-A, IFNA1, IFNA13, IFNB1, IGHG3, CXCL8, KLRB1, KLRC1, LGALS9, SREBF1, THBS1, SUMO1, KIR2DS2, AHR, ALB, ALOX5, ANPEP, APOE,
ATM, CASP1, CD9, CD27, CD40, CISH, CCR7, EIF4G1, GJA1, GZMB, HLA-E, HLA-G, HES1, HSPA4, IFI16, IKBKB, IL1RN, IL15, IL18, KIR2DL1, KIR2DS1, KIR2DS4, MIF, NFKB1, PDCD1,
PDGFRA, MAPK1, PTGS2, RAG1, RPE, RPL5, CCL5, SP100, STAT2, STAT3, TP53, VCAM1, VDR, CXCR4, CDR3, CD83, KLRG1, TMED2, TPPP, CHP1, KLRK1, SPEN, SAMHD1, ACAD8, AGO2,
FOXP3, ACKR3, IL33, RSAD2, AZIN2, NRSN1, GADL1, MIR155, CCR2, MICA, KLRC4-KLRK1, H3P19, ABO, ACR, ADAR, ADRA1A, ADRA2B, AGT, AGTR2, AMPD1, APBA1, APRT, ATF4, ATP6V0C, BCHE,
BRAF, BRS3, BSG, CASP8, CAT, CCNT1, CD1A, CD1D, CD14, TNFRSF8, ENTPD1, CD58, CD69, CDH1, CDK9, CEBPA, CHUK, CKB, CMM, COL17A1, COX8A, CREB1, CRK, CRP, MAPK14,
CSE1L, CSF1R, CSF3, CSH1, CSH2, CTLA4, CTNNB1, CTNND1, CX3CR1, CYLD, CYP7A1, DDIT3, DDX3X, DNM1, DNAH8, DNMT1, E2F1, E2F3, EDNRA, EGF, EIF4A2, EIF4E, EN2, EPO, ESR1,
FCGR3A, FCGR3B, FCGRT, FCN2, FGF2, FKBP4, FOXO3, FLNA, FN1, FOS, FOSB, G6PD, GABPA, GATA2, GFAP, CXCR3, GPR42, GTF2H4, GZMM, HDC, HLA-DOA, HLA-DRB1, HRAS, AGFG1, HSPA5,
HSPA8, HSP90AA1, HSPG2, IRF8, IFIT1, IFNA2, IL1A, IL7, IL7R, IL11, IL12B, IL17A, IDO1, INSIG1, ITGAL, ITGAM, ITGAX, ITGB1, ITGB2, JUN, JUNB, JUND, KIR2DL2, KIR2DL3, LAMP1,
LGALS3, LMNA, LPL, LRP1, LRP2, MXD1, MAD2L1, CD46, MDM4, MFAP1, MGAT1, MIP, MME, MMP1, MMP3, MNT, ABCC1, MSH3, MT-CO2, MTHFR, MXI1, MYO5B, NCAM1, NUCLEOLIN, NEFM,
NEFH, NF2, NFE2L1, NFE2L2, NFKB2, NGF, NOS3, NRF1, NSF, NT5E, ROR2, ODC1, PAX9, PDK1, PGR, SERPINB9, PIK3CD, PPIB, PRKCD, MAPK3, EIF2AK2, PTEN, PTPRC, PTX3, RASA1,
RELA, RORC, RPL17, RPL26, RPS11, SAA1, CCL3, CCL8, CX3CL1, CXCL12, SELE, SIX3, SLC11A1, SLN, SUMO3, SUMO2, SNCA, SOX2, SP1, SREBF2, SSB, SSBP1, SSTR4, SYK, SYT1,
ADAM17, TACR3, TAL1, TAT, THBS2, THY1, TLR3, TNFRSF1A, TOP2A, CRISP2, TSC2, TNFRSF4, TYMS, TYR, VIM, VIP, AIMP2, NCOA4, GAN, EOMES, FZD4, AOC3, RIPK1, TNFRSF11A, IQGAP1,
WASL, SOCS3, PRC1, INA, LPAR2, DDX21, COPB2, GRAP2, NCR1, EIF2AK3, GDF15, BCAR1, RGS6, RAPGEF5, BCLAF1, SPATA2, EBI3, NOD1, ATG7, GNLY, AHSA1, CXCR6, TNFSF13B, EBP, KLRA1P,
NES, CD300C, RIPK3, WDR5, PSIP1, KLF12, CD300A, GABARAPL2, MMRN1, SCAP, MPRIP, ATP11A, MCF2L, USP24, SIRT1, TARDBP, CABIN1, LPAR3, TRIM29, GCA, RNF19A, NGDN, POLDIP2, ZBTB32, NAAA,
VPS4A, ICOS, ANAPC4, ERVW-1, CD209, IBD4, IL22, GMNN, MLXIPL, TLR7, ANAPC5, CD244, QRSL1, NGLY1, DEPDC1B, ACSS2, SUCNR1, MEPE, CTNNBIP1, APMAP, KIR2DL5A, LGR6, APOBEC3G, CELF5, ERVK-6,
LRRC4, GORASP1, WNK1, NABP2, LILRA6, BRCC3, GSDMD, ELOVL7, SLITRK6, DOT1L, SYVN1, NT5C1A, SPZ1, SIGLEC12, MRGPRX3, MRGPRX4, NMS, CD200R1, IL31RA, GPR151, C1orf52, PHF13, BTLA, OXER1, APOBEC3A,
PRSS55, GPRC6A, ZNF683, MRGPRX1, SLC25A41, LINC01193, NCR3LG1, MIR144, MIR146A, MIR182, MIR217, MIR221, MIR27B, VN1R17P, GPR166P, KIR2DL5B, POTEF, LINC01672, RPL17-C18orf32, TMX2-CTNND1, ERVK-20, PGR-AS1, IFNL4, MTCO2P12, LINC02605,
H3P42
